Set: HEARING IMPAIRMENT
Species: Homo sapiens
Database: Enrichr library ClinVar 2025
Set type: genes associated with a disease
Resource: https://www.ncbi.nlm.nih.gov/clinvar/

Genes (77):
- FOXI1 (forkhead box I1)
- CDH23 (cadherin related 23)
- LRTOMT (leucine rich transmembrane and O-methyltransferase domain containing)
- EYA4 (EYA transcriptional coactivator and phosphatase 4)
- COL11A1 (collagen type XI alpha 1 chain)
- CHD7 (chromodomain helicase DNA binding protein 7)
- USH1C (USH1 protein network component harmonin)
- LHFPL5 (LHFPL tetraspan subfamily member 5)
- TMPRSS3 (transmembrane serine protease 3)
- TNNC1 (troponin C1, slow skeletal and cardiac type)
- GJB2 (gap junction protein beta 2)
- DIABLO (diablo IAP-binding mitochondrial protein)
- MYO15A (myosin XVA)
- PDZD7 (PDZ domain containing 7)
- ADGRV1 (adhesion G protein-coupled receptor V1)
- MYO7A (myosin VIIA)
- COL11A2 (collagen type XI alpha 2 chain)
- COL4A5 (collagen type IV alpha 5 chain)
- MITF (melanocyte inducing transcription factor)
- TECTA (tectorin alpha)
- SLITRK6 (SLIT and NTRK like family member 6)
- ILDR1 (immunoglobulin like domain containing receptor 1)
- CACNA1D (calcium voltage-gated channel subunit alpha1 D)
- CEACAM16 (CEA cell adhesion molecule 16, tectorial membrane component)
- MYH9 (myosin heavy chain 9)
- MYO6 (myosin VI)
- ATP6V1B1 (ATPase H+ transporting V1 subunit B1)
- RDX (radixin)
- DIAPH1 (diaphanous related formin 1)
- ACTG1 (actin gamma 1)
- TYR (tyrosinase)
- SHANK1 (SH3 and multiple ankyrin repeat domains 1)
- OTOG (otogelin)
- COL2A1 (collagen type II alpha 1 chain)
- ATAD3A (ATPase family AAA domain containing 3A)
- TSC1 (TSC complex subunit 1)
- SALL1 (spalt like transcription factor 1)
- ESRRB (estrogen related receptor beta)
- CIB2 (calcium and integrin binding family member 2)
- CLRN1 (clarin 1)
- SLC26A5 (solute carrier family 26 member 5)
- ALDH18A1 (aldehyde dehydrogenase 18 family member A1)
- EDNRB (endothelin receptor type B)
- SLC26A4 (solute carrier family 26 member 4)
- TMC1 (transmembrane channel like 1)
- WFS1 (wolframin ER transmembrane glycoprotein)
- POLR1D (RNA polymerase I and III subunit D)
- PCDH15 (protocadherin related 15)
- LOXHD1 (lipoxygenase homology PLAT domains 1)
- CLDN14 (claudin 14)
- MYO3A (myosin IIIA)
- WHRN (whirlin)
- COL9A3 (collagen type IX alpha 3 chain)
- POMT1 (protein O-mannosyltransferase 1)
- MANBA (mannosidase beta)
- BSND (barttin CLCNK type accessory subunit beta)
- PJVK (pejvakin)
- USH2A (usherin)
- ABHD12 (abhydrolase domain containing 12, lysophospholipase)
- OTOF (otoferlin)
- PTPRQ (protein tyrosine phosphatase receptor type Q)
- HEXA (hexosaminidase subunit alpha)
- BRCA2 (BRCA2 DNA repair associated)
- TJP2 (tight junction protein 2)
- OTOA (otoancorin)
- TRIOBP (TRIO and F-actin binding protein)
- ALMS1 (ALMS1 centrosome and basal body associated protein)
- COCH (cochlin)
- KCNQ1 (potassium voltage-gated channel subfamily Q member 1)
- TMIE (transmembrane inner ear)
- GPSM2 (G protein signaling modulator 2)
- OTOGL (otogelin like)
- COL9A1 (collagen type IX alpha 1 chain)
- PAX3 (paired box 3)
- MYH14 (myosin heavy chain 14)
- PTRH2 (peptidyl-tRNA hydrolase 2)
- MARVELD2 (MARVEL domain containing 2)
